Gene set: double outlet right ventricle
Species: Mus musculus (genes given as human orthologs)
Database: Harmonizome dataset MPO Gene-Phenotype Associations
Description: OMIM mapping confirmed by DO. [SN]. (Human Disease Ontology, DOID_6406)
Link: http://www.informatics.jax.org/searches/Phat.cgi?id=MP:0000284
Set type: phenotype
Association: gene-phenotype associations from phenotyping studies of knockout mice
Measurement: association by various assays depending on phenotype

Genes (92):
ADAMTS6, AIP, AP2B1, BAZ1B, BICC1, CC2D2A, CCDC39, CEP290, CFC1, CIMAP3, CIROZ, CITED2, CNTRL, CPLANE1, CRKL, DAAM1, DCTN5, DHRS3, DNAAF4, DNAH11, DNAH5, DNAI1, DNM2, DVL2, DVL3,
ECE1, EDN1, EDNRA, FBLN1, FGF19, FGFR2, FLNA, FOXP1, GATA4, GBX2, GJA5, GPC3, HHEX, IFT25, IFT27, IFT74, INVS, JARID2, JMJD6, KIF7, LEFTY1, LEFTY2, LTBP1, LUZP1, MEGF8,
MGRN1, MRTFB, MYH10, NEK8, NF1, NPRL3, ODAD2, PAX3, PCSK5, PCSK6, PDS5A, PITX2, PKD1, PLXND1, PNN, PRDM1, PRICKLE1, PSEN1, PSKH1, PTK7, PTPN11, RERE, ROBO1, RXRA, SEMA3C,
SMAD6, SMARCA4, SNX17, SOX11, SSR1, SUFU, TAB1, TBC1D32, TBX1, TFAP2A, TGFB2, TLL1, TMEM67, VANGL2, ZBTB14, ZFPM2, ZIC3
